chromosome passenger complex localization to kinetochore (GO:0072356)
Mus musculus, miEAA, GO Annotations indirect mature

microRNAs (1):
mmu-miR-149-5p
